GO term: spermidine catabolic process
Species: Drosophila melanogaster
Database: Gene Ontology annotations
Description: The chemical reactions and pathways resulting in the breakdown of spermidine, N-(3-aminopropyl)-1,4-diaminobutane.
Identifier: GO:0046203
Synonyms: spermidine breakdown; spermidine catabolism; spermidine degradation
Parent terms: is a polyamine catabolic process; is a spermidine metabolic process
Aspect: biological process
Evidence codes: TAS traceable author statement

Genes annotated directly (2):
- CG4210 (uncharacterized protein): involved in, TAS PMID:40770267
- CG8032 (uncharacterized protein): involved in, TAS PMID:40770267
